Organism: Sus scrofa
Source: Gene Ontology annotations
Aspect: biological process
Evidence codes: IEA electronic annotation

Genes annotated directly (2):
- PARP1 (poly(ADP-ribose) polymerase 1): involved in, IEA
- XRCC1: involved in, IEA

Further genes annotated to more specific terms (1):
- FAM168A (family with sequence similarity 168 member A)

GO term: regulation of base-excision repair
Any process that modulates the frequency, rate or extent of base-excision repair.
Identifier: GO:1905051
Synonyms: regulation of BER
Parent terms: is a regulation of DNA repair
Regulates: regulates base-excision repair
Child terms with annotated genes: positive regulation of base-excision repair (1)
